# PMC7222183 F1

Organism: Homo sapiens
Source: Enrichr library PFOCR Pathways 2023
Set type: genes read from a pathway figure of a published paper
Resource: https://pfocr.wikipathways.org/

Genes (9):
ACSL4, ADA, ALOX15, AR, GPX4, GSR, GSS, LPCAT3, NCOA4

Study: PMC7222183
